Gene list: protease
Species: Homo sapiens
Database: Harmonizome dataset GeneRIF Biological Term Annotations
Set type: biological term
Association: gene-biological term associations from literature-supported statements describing functions of genes
Measurement: association by literature curation

Genes (446):
A2M ABCB1 ABCC1 ABL1 ACE2 ACO2 ADAM10 ADAM12 ADAM17 ADAM3A ADAM9 ADAMTS12 ADAMTS13 ADAMTS16 ADAMTS17 ADAMTS4 ADAMTS5 ADAMTS9 AFG3L2 AGER AIMP1 AIP APAF1 APIP APOA5
APOB APOC3 APP AR ASPRV1 ATF1 ATF6 ATG4A ATG4B AXIN1 AXIN2 BACE1 BACE2 BAK1 BID BMI1 BMP1 BSG BST2 C1QBP C1R C1RL C1S C3 C4A
C4B C5 C5AR1 CAMP CAPN1 CAPN10 CAPN2 CAPN9 CASP1 CASP14 CASP2 CASP3 CASP7 CASP8 CASP9 CAST CAV1 CCN2 CCNB1 CCND2 CD44 CD74 CDH1 CDK1 CDK5R1
CDKN1A CEBPA CFH CFHR1 CFI CLPX CMA1 CMKLR1 CORIN COX4I1 CPA4 CRBN CREB3 CRYBA1 CSN2 CSNK2A1 CST1 CST3 CST6 CST7 CSTA CSTB CTRL CTSB CTSD
CTSG CTSK CTSL CTSS CTSV CTTN CUL1 CUX1 CXCL12 CXCL8 CYLD CYP2C9 CYP3A4 DCD DENND6A DGKD DLD DMBT1 DPP4 DPP9 E2F1 EGFR EIF2AK4 EIF4G1 EIF4G2
ELANE ELK1 ELN EP300 EPPIN ERG ESPL1 ESR1 F10 F11 F2 F2R F2RL1 F2RL2 F2RL3 F3 F5 F7 F9 FAP FBN1 FCN1 FGF23 FN1 FOS
FOXO1 FURIN GAD2 GALE GAPDH GPX8 GZMA GZMB GZMH GZMM HABP2 HAMP HGF HIF1A HM13 HMGB2 HP HPN HPSE HPSE2 HPX HSP90AA1 HSP90B1 HTRA1 HTRA2
HTRA3 IAPP IDE IFIH1 IFNAR1 IFNB1 IFNG IFNL1 IGFBP3 IGFBP5 IL13 IL15 IL1A IL1B IL4 IL5 IL6 IRF1 IRF3 ISG15 ITGB1 ITPR3 JUN KCNK1 KIF1B
KLK11 KLK12 KLK13 KLK14 KLK3 KLK5 KLK6 KLK7 KLK8 KMT2A LAMA1 LCP1 LEPR LIPG LMNA LONP1 LRAT LRP8 LTF LY96 MALT1 MAPK1 MAPK3 MASP1 MASP2
MAVS MBTPS1 MBTPS2 MCOLN1 MESD MFGE8 MIR145 MME MMP14 MMP2 MMP21 MMP25 MMP3 MMP9 MTDH MTOR MUC2 MUC4 MUC5AC MUC7 MYC MYOC NCAM1 NDRG1 NEDD8
NFKB1 NFS1 NOS3 NOTCH1 NOX1 NPSA NRF1 NUCB1 NUP98 PABPC1 PAPPA PARK7 PARL PCDHGC3 PCSK1 PCSK5 PCSK6 PCSK9 PDGFD PDGFRB PDIA3 PDPK1 PEX5 PGAM5 PGC
PI3 PIK3CG PIM1 PINK1 PKD2 PLAT PLAU PLAUR PLG PML POR PPP3CA PROC PROCR PROZ PRSS1 PRSS16 PRSS22 PRSS3 PRSS36 PRSS50 PRSS56 PRSS8 PRTN3 PSAP
PSEN1 PSEN2 PSMB8 PTGS2 PTMA PYCARD RAB14 RARRES2 RELA RELN RHBDD1 RHBDL2 RIGI RIPK1 S100P SCARA3 SCNN1G SDC1 SDHA SENP1 SENP2 SENP3 SENP6 SENP7 SENP8
SERPINA1 SERPINA10 SERPINA3 SERPINA5 SERPINA6 SERPINA7 SERPINB13 SERPINB4 SERPINB5 SERPINB7 SERPINB9 SERPINC1 SERPINE1 SERPINE2 SERPING1 SET SFTPC SFTPD SKP1 SLC9A1 SLCO1A2 SLCO1B1 SLCO1B3 SLPI SMAD2
SMN1 SNAP25 SPG7 SPHK1 SPINK1 SPINK5 SPINK6 SPINK7 SPINT1 SPINT2 SPINT3 SPPL3 SRA1 ST14 STAM STAMBP STAR STEAP3 STING1 STK38 STK38L STOM SUMO1 SUMO2 SUMO3
TAGLN TBK1 TBX21 TFF1 TFF2 TFF3 TFPI TFPI2 TFRC TGFBI TGM2 THBS1 TICAM1 TIMP2 TIMP3 TLL1 TLL2 TLR3 TLR4 TMPRSS11B TMPRSS11D TMPRSS13 TMPRSS2 TMPRSS4 TMPRSS5
TMPRSS6 TMPRSS9 TNF TNFAIP6 TNFRSF11B TP53 TP73 TPP1 TPP2 TPSG1 TRABD2A TRAF2 TRAF3 TRIM25 TRPM7 TSPYL2 TTR TYSND1 UFM1 ULBP1 USP10 USP11 USP12 USP14 USP15
USP16 USP18 USP2 USP22 USP3 USP34 USP37 USP4 USP7 USP8 USP9X USP9Y VASP VEGFC VEGFD VIM VWF WFDC12 WFDC2 XIAP ZMPSTE24
